Organism: Homo sapiens
Source: Rat Genome Database disease ontology annotations
Evidence codes: ISO sequence orthology

Genes annotated directly (3):
- ERBB4 (erb-b2 receptor tyrosine kinase 4): ISO PMID:17401154
- SPP1 (secreted phosphoprotein 1): ISO PMID:14513263
- TNF (tumor necrosis factor): ISO PMID:18848809

Disease: radiculopathy
A peripheral nervous system disease that is characterized by the pinching of a nerve root in the spine and has symptoms of pain, weakness, numbness and tingling.
Identifier: DOID:4306
Synonyms: cervical radiculopathies; Cervical Radiculopathy; Nerve Root Avulsion; nerve root avulsions; Nerve Root Compression; Nerve Root Compressions
Parent terms: is a peripheral nervous system disease
